microRNA set: CCGAGGG
Species: Gallus gallus
Database: miEAA, miRBase Seed family mature

microRNAs (1):
gga-miR-12242-5p
